Organism: Mus musculus
Source: Gene Ontology annotations
Aspect: biological process
Evidence codes: ISO sequence orthology

Genes annotated directly (1):
- Shh (sonic hedgehog signaling molecule): involved in, ISO

GO term: zona limitans intrathalamica formation
The formation of the narrow stripe of cells that lies between the prospective dorsal and ventral thalami. This boundary contains signals that pattern the prethalamic and thalamic territories of the future mid-diencephalon.
Identifier: GO:0022006
Synonyms: zli biosynthesis; zli formation
Parent terms: is a formation of anatomical boundary; part of rostrocaudal neural tube patterning
